# Prolinuria

Organism: Homo sapiens
Source: Human Phenotype Ontology gene annotations

Level of proline in the urine anove the upper limit of normal.

Genes with this phenotype in their diseases (7):
- ALDH4A1 (aldehyde dehydrogenase 4 family member A1): Hyperprolinemia type 2 (ORPHA:79101, very frequent); hyperprolinemia type 2 (OMIM:239510)
- PRODH (proline dehydrogenase 1): hyperprolinemia type 1 (OMIM:239500); Hyperprolinemia type 1 (ORPHA:419, frequent)
- OPLAH (5-oxoprolinase, ATP-hydrolysing): 5-oxoprolinase deficiency (OMIM:260005)
- SLC6A20 (solute carrier family 6 member 20): Iminoglycinuria (ORPHA:42062, obligate)
- SLC6A19 (solute carrier family 6 member 19): Iminoglycinuria (ORPHA:42062, obligate)
- SLC6A18 (solute carrier family 6 member 18): Iminoglycinuria (ORPHA:42062, obligate)
- SLC36A2 (solute carrier family 36 member 2): iminoglycinuria (OMIM:242600); Iminoglycinuria (ORPHA:42062, obligate)

Identifier: HP:0003137
Synonyms: Proline high in urine
Parent terms: is a Increased proteinogenic amino acid level in urine
